# MAP2K6 (mitogen-activated protein kinase kinase 6)

Organism: Homo sapiens
Source: KEA3, PhosphoNetworks.rawKSI library
Content: substrates found on protein microarrays (PhosphoNetworks)

Substrates (30):
TEAD3, PITX1, DNAJB2, HDAC8, CAMKK1, RUVBL1, RSBN1, TSC22D3, ERF, ZAP70, PRKCD, HLCS, MYRF, ZBED2, POP7, CSRP3, OTUD7B, SAP18, NBR1, ASAP3, EXOSC7, TOX, ADAD1, POLA2, KCNIP4,
PLG, RSRC2, TBC1D10B, TAF10, ACO1
